Organism: Salmonella enterica Typhimurium LT2
Source: iModulonDB, dataset core
Method: independent component analysis of an RNA expression compendium
Expression variance explained: 2.03%

Member genes:
- cdaR (STM0210): putative inner membrane protein [Transcription]
- STM0327: putative cytoplasmic protein [Function unknown]
- ybaE (STM0456): putative ABC transporter periplasmic binding protein [Function unknown]
- ybeL (STM0653): putative cytoplasmic protein [Translation, ribosomal structure and biogenesis]
- ybeK (STM0661): putative purine nucleoside hydrolase [Nucleotide transport and metabolism]
- ybfM (STM0687): putative outer membrane protein [Function unknown]
- ybhQ (STM0814): putative inner membrane protein [Function unknown]
- ycfR (STM1214): putative outer membrane protein [Function unknown]
- STM1250: putative cytoplasmic protein
- STM1624: putative cytoplasmic protein [Function unknown]
- ychH (STM1782): putative inner membrane protein [Function unknown]
- yebK (STM1887): putative transcriptional regulator [Transcription]
- STM1994: putative inner membrane protein
- pocR (STM2036): propanediol utilization protein [Transcription]
- yehU (STM2159): putative sensor/kinase in regulatory system [Signal transduction mechanisms]
- mglB (STM2190): galactose transport protein [Carbohydrate transport and metabolism]
- galS (STM2191): GalR/LacI family transcriptional repressor of mgl operon [Transcription]
- STM2344: putative phosphotransferase system [Carbohydrate transport and metabolism]
- yfeC (STM2413): putative negative regulator [Replication, recombination and repair]
- csiE (STM2553): stationary phase inducible protein [Transcription]
- STM2575: putative LysR family transcriptional regulator [Transcription]
- tctD (STM2785): tricarboxylic transport regulatory protein [Transcription]
- sdaC (STM2970): putative HAAAP family serine transport protein [Amino acid transport and metabolism]
- yqeF (STM3019): putative acetyl-CoA acetyltransferase [Lipid transport and metabolism]
- ansB (STM3106): periplasmic L-asparaginase II [Amino acid transport and metabolism]
- STM3124: putative response regulator [Transcription]
- STM3134: putative permease [Carbohydrate transport and metabolism]
- glgS (STM3197): rpoS dependent glycogen biosynthesis protein [Function unknown]
- ygjR (STM3223): putative dehydrogenase [Function unknown]
- tdcA (STM3245): transcriptional activator of tdc operon [Transcription]
- malT (STM3515): transcriptional activator of the mal genes [Transcription]
- STM3784: putative phosphotransferase system mannitol/fructose-specific IIA domain containing protein [Carbohydrate transport and metabolism]
- STM3785: putative gntR family regulatory protein [Transcription]
- STM3793: putative sugar kinase [Coenzyme transport and metabolism]
- STM3834: putative LysR family transcriptional regulator [Transcription]
- rhaR (STM4049): positive regulator for rhaRS operon [Transcription]
- STM4103: putative cytoplasmic protein [Replication, recombination and repair]
- yjcB (STM4263): putative inner membrane protein [Function unknown]
- melR (STM4297): regulator of melibiose operon [Transcription]
- yjfN (STM4378): putative inner membrane protein [Function unknown]
- yjfO (STM4379): putative lipoprotein [Function unknown]
- STM4440: putative cytoplasmic protein [Function unknown]
- STM4501: putative cytoplasmic protein [Function unknown]

iModulon: crp-2 iModulon
Category: Uncharacterized
